TNS4
Homo sapiens, miEAA, miRTarBase mature

microRNAs (41):
hsa-miR-1-3p, hsa-miR-1236-3p, hsa-miR-124-3p, hsa-miR-1273h-5p, hsa-miR-150-5p, hsa-miR-1827, hsa-miR-1910-5p, hsa-miR-26b-5p, hsa-miR-30b-3p, hsa-miR-30c-1-3p, hsa-miR-30c-2-3p, hsa-miR-3127-3p, hsa-miR-335-5p, hsa-miR-3689a-3p, hsa-miR-3689b-3p, hsa-miR-3689c, hsa-miR-3691-3p, hsa-miR-4293, hsa-miR-4300, hsa-miR-4455, hsa-miR-455-3p, hsa-miR-4649-3p, hsa-miR-544b, hsa-miR-5591-5p, hsa-miR-5690,
hsa-miR-574-5p, hsa-miR-6090, hsa-miR-6515-3p, hsa-miR-6726-5p, hsa-miR-6756-3p, hsa-miR-6779-5p, hsa-miR-6780a-5p, hsa-miR-6788-5p, hsa-miR-6814-5p, hsa-miR-6827-5p, hsa-miR-6867-5p, hsa-miR-6874-5p, hsa-miR-7977, hsa-miR-887-5p, hsa-miR-890, hsa-miR-920
